Set: RDH10-AS1
Species: Homo sapiens
Database: Enrichr library lncHUB lncRNA Co-Expression
Set type: genes whose expression correlates most with the named gene across public RNA-seq samples
Resource: https://amp.pharm.mssm.edu/lnchub/

Genes (100):
HAPSTR1, MAP3K2, ADAM32, KCNRG, CHORDC1, CPLANE1, FSIP2, SLC60A2, BIRC6, DGKH, AGO3, GPR18, SPATA12, PURB, PUS7L, OR8D2, TXNDC8, AKAP19, RGPD5, USP34, ATAD2B, ZNF91, TAS2R50, CFAP47, OR10D3,
PBOV1, ZNF518A, KDM7A, OR52E6, TAS2R3, CLOCK, TVP23C, INO80D, SPDYE5, UBN2, GPR52, INTS6, ZNF678, OR56B1, PLEKHA8, OR1L6, TAS2R30, ZNF451, ZNF724, GDAP2, OCLM, WDPCP, ZNF81, ANKRD61, RBM12B,
SHPRH, RDH10, OR52E4, TAS2R13, PLEKHA3, OR52E8, DSPP, ZNF460, TULP4, CD160, RC3H1, BOLL, TAS2R4, SPDYE1, TMEM65, ZNF878, VPS13C, POU5F2, TEX50, TAS2R19, GJA9, MBD5, SPATA31G1, PHC3, WDR74,
OR52E5, USP45, SFT2D2, GCNT7, GLRA1, NFAT5, SPRY3, OR8G1, PKHD1L1, MYSM1, ZNF292, ETDC, KMT2C, NOTCH2NLA, VPS13B, ZNF674, ZNF124, DNAH14, MAK, CD200R1L, TAS2R46, TAS2R39, ACTR3C, TYW5, RGPD6
